Organism: Homo sapiens
Source: Harmonizome dataset GeneSigDB Published Gene Signatures
Set type: PubMedID
Association: gene-PubMedID associations by PubMedID of publication reporting gene signature
Measurement: association by data aggregation

Genes (11):
- SOS1 (SOS Ras/Rac guanine nucleotide exchange factor 1)
- MRAS (muscle RAS oncogene homolog)
- CCN1 (cellular communication network factor 1)
- SERPINE1 (serpin family E member 1)
- PALMD (palmdelphin)
- IGFBP3 (insulin like growth factor binding protein 3)
- CYP1B1 (cytochrome P450 family 1 subfamily B member 1)
- CYP1A1 (cytochrome P450 family 1 subfamily A member 1)
- TIPARP (TCDD inducible poly(ADP-ribose) polymerase)
- SLC7A11 (solute carrier family 7 member 11)
- RASD1 (ras related dexamethasone induced 1)

Set: 19895793-Table2
Study: PMID:19895793
Link: http://genesigdb.org/genesigdb/signaturedetail.jsp?signatureId=19895793-Table2
